Gene list: generalized hypopigmentation
Species: Homo sapiens
Database: Harmonizome dataset HPO Gene-Disease Associations
Link: http://compbio.charite.de/hpoweb/showterm?id=HP:0007513
Set type: phenotype
Association: gene-phenotype associations by mapping disease genes to disease phenotypes
Measurement: association by data aggregation

Genes (23):
- AP3B1 (adaptor related protein complex 3 subunit beta 1)
- BLOC1S3 (biogenesis of lysosomal organelles complex 1 subunit 3)
- CACNA1F (calcium voltage-gated channel subunit alpha1 F)
- DTNBP1 (dystrobrevin binding protein 1)
- EDNRB (endothelin receptor type B)
- EPG5 (ectopic P-granules 5 autophagy tethering factor)
- HPS1 (HPS1 biogenesis of lysosomal organelles complex 3 subunit 1)
- HPS4 (HPS4 biogenesis of lysosomal organelles complex 3 subunit 2)
- HPS5 (HPS5 biogenesis of lysosomal organelles complex 2 subunit 2)
- HPS6 (HPS6 biogenesis of lysosomal organelles complex 2 subunit 3)
- LAMTOR2 (late endosomal/lysosomal adaptor, MAPK and MTOR activator 2)
- LEMD3 (LEM domain containing 3)
- LYST (lysosomal trafficking regulator)
- MITF (melanocyte inducing transcription factor)
- MLPH (melanophilin)
- MYO5A (myosin VA)
- NDN (necdin, MAGE family member)
- OCRL (OCRL inositol polyphosphate-5-phosphatase)
- PAH (phenylalanine hydroxylase)
- SLC45A2 (solute carrier family 45 member 2)
- SNRPN (small nuclear ribonucleoprotein polypeptide N)
- TP63 (tumor protein p63)
- TYR (tyrosinase)
